vasculitis
Mus musculus, Rat Genome Database disease ontology annotations

A vascular disease that is characterized by inflammation of the blood vessels.

Identifier: DOID:865
Synonyms: Angiitides; Angiitis; Vasculitides
Parent terms: is a vascular disease
Child terms with annotated genes: Cogan syndrome (2); autoinflammation with arthritis and vasculitis (1); retinal vasculitis (8); thromboangiitis obliterans (7); Behcet's disease (76); Kawasaki disease (30); Shwartzman phenomenon (2); central nervous system vasculitis (27); phlebitis (5); Systemic Autoinflammatory Disease with Vasculitis (1); Arteritis (38); Systemic Vasculitis (36); Vasculitis of the Skin (1); cryoglobulinemic vasculitis (2); Autoinflammation with Pulmonary and Cutaneous Vasculitis (1); Granulomatous Vasculitis (1); hypersensitivity vasculitis (18)
Evidence codes: IMP mutant phenotype; ISO sequence orthology

Genes annotated directly (29):
- Cast (calpastatin): ISO PMID:12367559
- Cbl (Cbl proto-oncogene): ISO from CTD PMID:20694012
- Cbs (cystathionine beta-synthase): ISO from ClinVar PMID:10215408
- Ccm2 (cerebral cavernous malformation 2): ISO from ClinVar PMID:25741868
- Ccr2 (C-C motif chemokine receptor 2): IMP PMID:23074996
- Col3a1 (collagen, type III, alpha 1): ISO from ClinVar PMID:25741868
- Col4a1 (collagen, type IV, alpha 1): ISO from ClinVar PMID:25741868
- Col4a2 (collagen, type IV, alpha 2): ISO from ClinVar PMID:25741868
- Fas (Fas cell surface death receptor): ISO from ClinVar PMID:18948840
- Fga (fibrinogen alpha chain): ISO from ClinVar PMID:25741868
- Gata2 (GATA binding protein 2): ISO from CTD PMID:28569748
- Ifih1 (interferon induced with helicase C domain 1): ISO from ClinVar PMID:25741868
- Il10 (interleukin 10): ISO PMID:16504995
- Il18 (interleukin 18): ISO PMID:19717152
- Kmt2a (lysine (K)-specific methyltransferase 2A): ISO from ClinVar
- Lrba (LPS-responsive beige-like anchor): ISO from ClinVar PMID:22608502
- Mocos (molybdenum cofactor sulfurase): ISO from CTD PMID:29935280
- Mpo (myeloperoxidase): ISO PMID:21071471
- Mthfr (methylenetetrahydrofolate reductase): ISO from ClinVar PMID:25741868
- Myh11 (myosin, heavy polypeptide 11, smooth muscle): ISO from ClinVar PMID:25741868
- Nfkbia (nuclear factor of kappa light polypeptide gene enhancer in B cells inhibitor, alpha): ISO from CTD PMID:28569748
- Nos3 (nitric oxide synthase 3, endothelial cell): susceptibility, ISO PMID:14583572
- Nras (Nras proto-oncogene, GTPase): ISO from ClinVar PMID:25741868
- Palb2 (partner and localizer of BRCA2): ISO from ClinVar PMID:25741868
- Rnf213 (ring finger protein 213): ISO from ClinVar PMID:25741868
- Senp1 (SUMO1/sentrin specific peptidase 1): ISO from CTD PMID:28569748
- Serpina3n (serine (or cysteine) peptidase inhibitor, clade A, member 3N): ISO PMID:12685871
- Sptb (spectrin beta, erythrocytic): ISO from ClinVar PMID:1391962
- Tgfb3 (transforming growth factor, beta 3): ISO from ClinVar PMID:25741868

Further genes annotated to more specific terms (143):
Dhcr7, Plau, Proz, Tslp, Ccl2, Icam1, Tnfrsf1b, Serpine1, Tnfrsf1a, Cd86, Igf1, Cd40, Flt1, Csf3, Prtn3, Itgal, Gfra1, Mmp2, Mir155, Fbn1, Ikbkg, Il17a, Plat, Thbd, Irf8,
Stat3, Nppb, Cdk6, Adm2, Crp, Hmgb1, Pon1, Cx3cr1, Hspa1l, Tlr4, Vegfa, Il27, Timp1, Apoa1, Cxcl15, Nat2, Il1b, Ifng, Tnf, H2-M2, Edn1, Il2, Ahr, Il6, Csf2,
Pros1, Ager, Crhr1, Ace, Tbk1, Mfge8, Sufu, Nod2, Chi3l1, Tlr2, Il5, Ltf, Adipoq, Ucn, Blk, Slc11a1, Vdr, Apob, F3, C3, Vcam1, H2-Eb1, Jag1, Mlx, Mmp3,
H2-Q4, Pkd2, Lyn, Fut2, H2-Q1, Il23r, Agt, Mir223, Il21r, Il13, Cx3cl1, Vim, Mmp9, Il18r1, Proc, Itga2, Hp, Ccr3, Eln, Stat4, H2-M5, Nos2, Ccr5, Pstpip1, Mefv,
Sod1, Clu, Ina, Ccl26, H2-Ab1, Cfb, Mbl1, Il4, Septin5, Cd40lg, Ctla4, Hmox1, Hspa1a, Gdnf, Tgfb1, Erap1, Itpkc, Hck, Mbl2, Abcb1a, Tlr3, Cd163, Kng2, Kng1, Fcgr4,
Aicda, Cpb2, Btnl2, Vwf, Dll1, Cat, Ptpn22, Itgam, Cd36, Fgf2, Ccr1, Vtn, Cyp1a1, Tgfbi, H2-Aa, Il1rn, Itgb2, Selp
